Abnormal Artery Development MP:0003410
Mus musculus, Enrichr library MGI Mammalian Phenotype Level 4 2024

Set type: genes associated with a phenotype
Resource: http://www.informatics.jax.org/

Genes (9):
Tbx1 Dll4 HLA-DQB1 Ccm2 Plekhg5 Flnb Abra Eln Atf2
